Organism: Homo sapiens
Source: Enrichr library Rummagene signatures
Set type: gene sets mined from supplementary tables of open-access papers
Resource: https://rummagene.com/

Labelled up (303):
AAGAB, AARS1, ABHD2, ACVR2A, AEBP2, AGO2, ALDH3A2, AMBRA1, AMD1, ANKIB1, APAF1, APPL1, ARHGAP32, ARHGAP35, ARHGAP5, ASAP1, ASCC3, ASH1L, ASXL1, ATF6, ATP5F1C, ATP9A, ATXN10, BACH1, BANP,
BBX, BDP1, BIRC6, BMP2K, BRWD1, BTBD7, BTN2A1, BTN2A2, BTN2A3P, C2CD5, CACUL1, CARNMT1, CCDC126, CCDC134, CCDC66, CCDC91, CCSER2, CCT2, CDC42BPA, CDH1, CDK11A, CDK11B, CDK13, CDK8, CDYL,
CEP192, CEP43, CGNL1, CHD6, CHD7, CHD9, COG2, COX10, CPD, CPNE1, CPSF6, CPT1A, CSGALNACT2, CUX1, DAP3, DCUN1D4, DDX17, DDX42, DDX55, DDX6, DENND1A, DENND5A, DENND5B, DIDO1, DLG1,
DNAJC3, DNAJC5, DNMT3B, DOCK1, DTNB, DTNBP1, DUSP16, EDC3, EEF1AKMT1, EIF3B, EPHB4, ERI3, ETS1, EXOC6B, EXTL3, FAM120B, FANCB, FARSA, FBXW4, FCHO2, FGGY, FNBP4, FOCAD, FOXN2, FOXP1,
FUNDC1, GALK2, GAS2, GCLM, GDI2, GGA3, GGNBP2, GLS, GOLPH3, GON4L, GPBP1, GRHPR, HIBADH, HNRNPUL1, HP1BP3, ILKAP, IPO11, KANSL1L, KDM4B, KDM4C, KIAA1328, KIAA1958, KIF15, KIF20B, KLHL8,
KMT2C, KMT2E, KREMEN1, LARGE1, LARP4, LATS1, LDLRAD3, LMBR1, LMTK2, LNPEP, LNX2, LRP5, LRP6, MACC1, MAN1A2, MAP3K4, MASTL, MBOAT2, MCCC1, MCTP2, ME1, MED13L, MELK, MESD, MFSD8,
MGA, MGST2, MIB1, MID1, MLH3, MTCL1, MTUS1, N4BP2L2, NAB1, NAXD, NCEH1, NDUFA10, NDUFS1, NEK10, NEK4, NF2, NFAT5, NFATC3, NFX1, NIPBL, NPEPPS, NRIP1, NSUN2, NUP205, P4HB,
PAFAH1B2, PCMTD1, PDE8A, PDHX, PHC3, PHIP, PLEKHA5, PLEKHM3, PMS1, POLI, PPARG, PPHLN1, PPP4R1, PRKAR1B, PTGR1, PTK2, PTP4A2, PUM1, QSER1, R3HDM1, RAD18, RANBP2, RANBP9, RARS1, RBBP5,
RBM33, RBM39, RERE, RHBDD1, RHOBTB3, RIC8B, RLF, RNF13, RNF216, RNF38, RPRD1A, RPS5, RPTOR, RRP7A, RRP7BP, RSRC1, SATB1, SATB2, SBF2, SEPTIN9, SETD3, SFMBT1, SHROOM2, SKA3, SLC38A1,
SLC4A7, SLC9D1, SLCO3A1, SLX4IP, SMARCC1, SNX13, SNX27, SOX13, SP140, SP140L, SP3, SPATA6, SPECC1L, SPG11, SRBD1, SRPK2, SRSF4, STIP1, STK3, STT3B, STXBP5, SUCO, SUN1, SUSD1, TASOR,
TBCD, TMCO1, TMEM165, TMEM181, TMEM245, TMEM41B, TMEM50A, TMOD3, TNFRSF21, TNPO3, TNS3, TRAF5, TRIM33, TRIM37, TTC28, TUT4, UBA2, UBAC2, UBAP2, UBE2G1, UBP1, UBQLN1, UBR3, UBXN7, UQCC1,
USP25, USP3, UTRN, VAPA, VAPB, VMP1, VRK1, VWA8, WDR20, WNK1, XPO1, YME1L1, YTHDF1, YY1AP1, ZBTB44, ZC3H7A, ZEB1, ZFHX3, ZFYVE26, ZFYVE27, ZKSCAN1, ZMYM4, ZMYND8, ZNF148, ZNF394,
ZNF670, ZNRF3, ZRANB2

Gene list: PMC7654041-12943 2020 1268 MOESM13 ESM.xls-up C Vs N-Unnamed 12
Study: PMC7654041
